Organism: Mus musculus
Source: Gene Ontology annotations
Aspect: biological process
Evidence codes: IEA electronic annotation; IEP expression pattern; IGI genetic interaction; IMP mutant phenotype

Genes annotated directly (5):
- Lhx1 (LIM homeobox protein 1): acts upstream of or within, IGI with Pgap1 PMID:10529425
- Pgap1 (post-GPI attachment to proteins 1): acts upstream of or within, IGI with Lhx1 PMID:10529425; IMP PMID:10529425
- Shh (sonic hedgehog signaling molecule): acts upstream of or within, IMP (occurs in thalamus) PMID:24528677; IMP (occurs in habenula) PMID:24528677
- Wnt2b (wingless-type MMTV integration siteWNT): involved in, IEP PMID:15164427; IEA
- Wnt7b (WNT family member 7B): involved in, IEP PMID:15164427

Further genes annotated to more specific terms (22):
Eomes, Tra2b, Adgrg1, Bhlhe22, Wnt1, Emx1, Otx2, Dmrta2, Bmp4, Ttc21b, Emx2, Fezf1, Lhx2, Bmp2, Pax6, Nkx2-1, Fezf2, Six3, Gsx2, Fgf8, Gli3, Nr2f1

GO term: forebrain regionalization
The regionalization process resulting in the creation of areas within the forebrain that will direct the behavior of cell migration in differentiation as the forebrain develops.
Identifier: GO:0021871
Parent terms: is a regionalization; part of forebrain development
Child terms with annotated genes: forebrain anterior/posterior pattern specification (4); forebrain dorsal/ventral pattern formation (7); telencephalon regionalization (16)
